Organism: Homo sapiens
Source: Harmonizome dataset Pathway Commons Protein-Protein Interactions
Set type: interacting protein
Association: protein-protein associations from low-throughput or high-throughput protein-protein interaction data
Measurement: association by data aggregation

Genes (383):
MAST4, ILF3, IL16, CEP55, SHANK2, TRABD2A, CFAP91, TRPM1, SUCLG2, ATP5F1C, CREB3L1, PRG4, ZFR, SDF4, PDHA2, KANK2, XKRX, MYC, ARID5B, CENPV, EHHADH, INSM1, FAM117B, ST6GALNAC6, DUSP15,
FZR1, ADNP, ILF2, PRKAR1B, POP4, RUNX2, RRP1B, ETV6, TBL2, CEBPG, DIRAS2, NPR1, MFHAS1, AJAP1, SUMO2, RPRD2, EPC1, GPR158, PRR11, TRAK1, SYNE1, FRMD6, C4A, MRPL14, OBSCN,
RUNX1, FZD10, DIP2B, CSNK2A1, RAD50, SNRPD2, POLR3A, MAFF, DPM1, HOXB5, SMYD4, CNOT4, MCM4, CCM2L, MED12L, TUBA4A, HADHB, IGF2BP2, UBR1, CROCC, TAF2, ZNF354B, PHF6, BATF3, HOXA10,
PHF20, PCGF3, ZNF717, KIF12, GSK3B, SIPA1L3, TNR, CYP2U1, MAX, MCTP2, FERMT3, ATM, ZFHX3, ESCO2, SNRPF, DGKZ, SDHA, YAF2, AHNAK2, TPP1, RBFA, HK1, MAP3K1, FHL1, GTPBP4,
PGD, MAFG, SPAG9, PCGF1, ZNF740, RBM39, CBX8, MUC3A, ZNF586, HLF, PREX2, TUBB3, RPL26L1, GEMIN5, RFX7, RPS27L, MYO18A, BICRA, CALD1, CREB3L3, UBA52, TENM2, PDCD11, KALRN, YTHDC2,
IMMT, FN1, H1-1, FRMPD4, BAHCC1, DYNLRB1, H4C6, OGA, CNOT11, LUZP1, PADI2, GFPT1, TRRAP, NCOR2, TUBB6, USP48, PCBP2, PLEKHH1, MCF2L2, NUCLEOLIN, SEC11C, IL1B, TNPO1, EP300, MAP3K7,
MAP1A, TMPRSS11A, H2BC14, PCGF6, AHNAK, LRP1B, DDX47, TNS2, PTBP1, ZNF541, HNRNPC, TMEM131L, NAIP, CSMD2, NOP2, SERPINH1, BATF, HMGN5, LBX2, DENND3, KMT2A, SMTN, SAMD9L, BPTF, UBA1,
IGF2BP3, DDX51, SQOR, LCN12, RAG1, BHLHE40, WIPF1, ARFGAP1, PFDN2, SMARCA5, USP10, TPH1, ITGAL, YBX1, ZCCHC3, RRM1, MAGEB10, ELFN1, HSD17B4, NAV3, AMOTL2, CPSF2, CEP170, PPP2R3B, BUB1,
RBFOX2, LIMS1, HIRA, ERBIN, H3-3A, HCFC2, SPATA31H1, FLNA, STAU1, TNFRSF18, CREM, CREB1, TXN, USP36, ETV3, AGPAT1, NRDC, ABCB1, MTRF1, OPHN1, KRR1, RING1, NUP98, CFL1, SBNO2,
KIAA0319, MAP7D1, ATP6V1D, PLOD2, H2AC4, CHAMP1, ABRA, RACK1, PLA2G4A, XYLT1, MRGBP, DYNC1LI1, UBTF, CBFB, HSPB1, TRAP1, UQCRFS1, SLC25A10, LOX, ZNF703, PHC2, BRD10, CSNK2B, KRI1, DR1,
CACNA1G, PCGF2, TEX2, PRRC2A, SNX19, AP4B1, KCNG3, GTF3C4, ZC3H7B, EXOSC1, RBM10, MRTFA, DDX24, KARS1, CTBP1, TDG, RPP30, GABRR1, DIMT1, MAGI1, CLSTN1, MIB1, PPA2, PITX2, FANCM,
CALCOCO2, ERP44, PPAN, CREB3, PSMD2, PSMA3, WDFY3, NPC1L1, FBL, BMI1, LTV1, DACT1, PML, YBX3, BRWD1, ACACA, ZNF106, CLEC11A, PALD1, NBN, ZZEF1, MYO1D, H2BC1, RPS16, CDC42EP1,
FOXC2, ACTC1, DENND6B, FOSL2, CTR9, ABCA1, ARID4B, LGALS7B, SMC6, RALGAPA1, ANLN, SETD2, RIMS2, ALPK3, ACACB, ARG1, NPTX2, ABCA9, RNF2, MOV10, OTUD4, CYBA, JUN, RAB11FIP5, ATF1,
SACS, H2AZ1, LGALS1, MIDEAS, UBC, MUC5AC, IGF2BP1, CDC26, ZBTB18, CDK5RAP2, DNAH8, AIFM2, SGO2, ZBTB40, DHX58, SETX, SUCLG1, CDV3, NOMO2, PCGF5, PSMC1, NCOR1, PDLIM4, AGK, PDS5B,
CNTN5, DDIT3, FASTKD1, DNAJB12, FAF2, KIF20B, NPM1, ALYREF, ADAMTS20, CAVIN3, RPS21, MATN4, POLG, KLF10, PUM3, CSF1, ATP5PO, CKAP4, PPIP5K2, SHE, RPS2, CHAF1B, TSR1, PKM, BCLAF1,
TUFM, MAP3K5, ZC3H18, EP400, LIG3, QPCTL, H2BC3, SH3RF1

Set: NFIL3
nuclear factor, interleukin 3 regulated. The protein encoded by this gene is a transcriptional regulator that binds as a homodimer to activating transcription factor (ATF) sites in many cellular and viral promoters. The encoded protein represses PER1 and PER2 expression and therefore plays a role in the regulation of circadian rhythm. Three transcript variants encoding the same protein have been found for this gene. [provided by RefSeq, Feb 2014] (NCBI Entrez Gene Database, 4783)
Link: http://www.ncbi.nlm.nih.gov/gene/4783
